# peroxisome biogenesis disorder 2A

Organism: Xenopus tropicalis
Source: Alliance of Genome Resources disease annotations
Evidence codes: IEA electronic annotation

A Zellweger syndrome that has material basis in homozygous mutation in the PEX5 gene on chromosome 12p13.

Associated genes (2):
- pex5l (peroxisomal biogenesis factor 5-like): implicated via orthology, IEA based on Pex5 (Dme)
- pex5 (peroxisomal biogenesis factor 5): implicated via orthology, IEA based on PEX5 (Hsa), Pex5 (Dme)

Identifier: DOID:0080477
Synonyms: PBD2A; peroxisome biogenesis disorder 2A (Zellweger)
Parent terms: is a peroxisomal biogenesis disorder; is a Zellweger syndrome
